Organism: Drosophila melanogaster
Source: Alliance of Genome Resources curated wild-type expression

Genes expressed here (3):
- dve (defective proventriculus): (adult stage, in situ reporter) PMID:21984734
- AstC (Allatostatin C): (adult stage, in situ reporter) PMID:35121731
- pHCl-2 (pH-sensitive chloride channel 2): (adult stage, in situ reporter) PMID:27172217

Further genes annotated to more specific terms (8):
Vha100-2, upd3, ct, Nhe2, Delta, Dad, Bsg, lab

Structure: adult midgut region R3
Region of the adult midgut that contains the copper cells. This region initiates a retrograde folding of the midgut, (from posterior to anterior), and it follows a ventral-dorsal axis. It can be subdivided into an anterior section containing the copper cells (R3ab) and a posterior one with large flat cells (R3c).
Identifier: FBbt:00110897
Synonyms: adult acid zone; adult middle midgut
Parent terms: is a middle midgut; is a adult midgut region
Child terms with annotated genes: adult midgut region R3ab (8); enterocyte of middle adult midgut epithelium (5); adult midgut region R3c (1)
